Organism: Sus scrofa
Source: Gene Ontology annotations
Aspect: biological process
Evidence codes: IEA electronic annotation

Genes annotated directly (1):
- DAB2 (DAB adaptor protein 2): involved in, IEA

GO term: leading edge cell differentiation
The process in which relatively unspecialized cells acquire specialized structural and/or functional features of leading edge cells, cells at the front of a migrating epithelial sheet.
Identifier: GO:0035026
Parent terms: is a epithelial cell differentiation
